Phenotype: embryonic anterior abdominal segment
Species: Drosophila melanogaster
Database: FlyBase phenotype annotations (phenotypic class, or the anatomical structure affected)
Description: Any anterior abdominal segment of the embryo.
Identifier: FBbt:00052394
Parent terms: is a embryonic abdominal segment; is a anterior abdominal segment
Child terms with annotated genes: embryonic abdominal segment 1 (29); embryonic abdominal segment 2 (29); embryonic abdominal segment 3 (25); embryonic abdominal segment 4 (31); embryonic abdominal segment 5 (34); embryonic abdominal segment 6 (32); embryonic abdominal segment 7 (36)

Genes whose perturbation gives this phenotype (1):
- bcd (bicoid): bcd<CRISPR> (embryonic stage) PMID:38167241

Further genes annotated to more specific terms (46):
- abd-A (abdominal A)
- Acsl (Acyl-CoA synthetase long-chain)
- alb (alberich)
- Asx (Additional sex combs)
- caly (calypso)
- cri
- D (Dichaete)
- dome (domeless)
- en (engrailed)
- esc (extra sexcombs)
- exd (extradenticle)
- gt (giant)
- hb (hunchback)
- hh (hedgehog)
- hop (hopscotch)
- hth (homothorax)
- kis (kismet)
- kni (knirps)
- Kr (Kruppel)
- nanos (nanos)
- odd (odd skipped)
- osk (oskar)
- Pc (Polycomb)
- Pcl (Polycomblike)
- pdm2 (POU domain protein 2)
- pho (pleiohomeotic)
- psq (pipsqueak)
- Pten (Phosphatase and tensin homolog)
- pum (pumilio)
- put (punt)
- Raf (Raf oncogene)
- rl (rolled)
- Stat92E (Signal-transducer and activator of transcription protein at 92E)
- stau (staufen)
- swa (swallow)
- tkv (thickveins)
- tor (torso)
- ttf (tintenfisch)
- tud (tudor)
- Ubx (Ultrabithorax)
- upd1 (unpaired 1)
- upd3 (unpaired 3)
- vas (vasa)
- vls (valois)
- X-162-11 (X-162-11)
- X-200-22 (X-200-22)
